Gene list: GOBP_CARBOHYDRATE_PHOSPHORYLATION
Species: Homo sapiens
Database: MSigDB 2026.2.Hs, GO biological process
Description: carbohydrate phosphorylation
Exact source: GO:0046835

Members (11):
EPM2A, FCSK, FGGY, GALK1, GALK2, GNPTAB, GNPTG, HK1, POMK, RBKS, TKFC
